Organism: Homo sapiens
Source: DIANA-TarBase v9

Targets supported by HITS-CLIP (33):
AFF4, C11orf87, CAPRIN1, CEP63, CHL1, CHST12, DMXL2, ENSG00000255639, ENSG00000272772, FAM120A, GRM3, GTF3C2, HNRNPA2B1, MAPRE2, MEF2C, NAP1L1, NDUFA9, NFIL3, NLGN4X, OCRL, PDIA4, PNRC1, PPP2CB, PRKACB, PTPRK,
RLF, SETX, SKP1, SLC6A1, TLCD5, TOMM22, WDR47, ZMIZ1

Targets supported by HITS-CLIP, PAR-CLIP (3):
- CERS6 (ceramide synthase 6)
- SNX27 (sorting nexin 27)
- TNRC6B (trinucleotide repeat containing adaptor 6B)

Targets supported by PAR-CLIP (624):
MBNL2, NAA50, TMBIM6, PRR14L, METTL14, CPSF3, BRMS1L, CXXC1, E2F5, CASP3, EXOSC10, RPL11, CLCN6, CNIH1, SMURF2, HLA-DQA1, SMAD2, ATP13A3, DNAJC25, TET1, MACROD2, RAD23B, SRRM2, TBC1D20, ZNF544,
DCAF12, UTP4, LRRC58, STX6, LSM14A, INTU, EIF4G3, INVS, TCF20, UBXN7, PYGO2, BTG1, MGAT2, PAICS, INSIG1, GRB2, CALM1, C3orf52, BAX, TMF1, AZIN1, MRFAP1, ZNF292, TSLIG3A, CAPN7,
COPS2, VANGL1, MMD, SNX1, HSPA13, CBL, TMPO, MT-ND5, PSMB7, DDHD1, SMARCC2, RMP64, LUC7L2, MT-CYB, LY9, RHOV, ADAR, ZNF217, CPNE3, ABHD2, RAPGEF1, TSC22D3, CDC42EP3, TAP2, RAB14,
FAM111B, DCAF16, TRAF4, UBR4, BCAP29, CPSF6, CCDC117, MED6, UBE2H, TAB2, CDK6, TMEM123, SCARB2, HSPA8, DDX19A, ZCCHC3, USP42, SIDT1, CNOT6, PFN1, CCND3, GAS7, ATP5F1C, LPGAT1, SRSF3,
DERL1, ADIPOR1, AASDHPPT, CCDC93, ARID1A, UBE2G1, EYA1, TM9SF3, ITGAE, EPHA6, ULK1, NECAP1, RPL28, TRAPPC10, KRIT1, CYB5R4, MTCL3, STXBP5, DENND1B, EZH1, PFKL, MOB1A, TMEM115, PNKD, TENT2,
UBE3C, LMNB2, HBP1, GIGYF1, EBF1, PIM2, TKT, CAMK2D, SDE2, DDX1, STXBP3, RPRD2, CSNK1A1, ELAVL1, BCLAF1, KMT2A, MYPOP, SYVN1, SMAP1, PEX26, ZNF710, ERLIN2, RNF139, MT-ND4, TRPC4AP,
RNF185, PMF1, ZNF655, MGAT4A, TLK1, CCND2, CDKN1B, SLC25A28, KLF12, PPP1R2, GOLGA4, LAMP3, PPP3CA, SETD7, DICER1, ZBED4, NCOA3, TSR1, ZBTB4, SPTSSA, ILF3, SPRING1, ATF7, ACTN4, TRIM4,
KMT2E, IRF4, UBE2E1, BTF3L4, ANKRD40, TMEM9B, CYFIP2, MAGED2, MIDEAS, LYPLA1, NCOA2, SPACA9, SERTAD3, KLF6, SAE1, PRKAB2, EIF3D, MTCH1, PFKM, CRK, PIK3CD, SAP18, VIM, CYTIP, PIKFYVE,
INPP5A, CHD9, ZNF317, PICALM, NECAP2, MED13, MAP4K4, NUP205, TMEM248, ELK4, HMGXB4, CNOT9, SCD, UBE2O, BRWD1, RNF113B, DESI1, DTX4, EPC1, SPTLC1, LCLAT1, ZNF318, KLF16, RRAGD, LYST,
TOM1L2, SUN2, AAK1, MARCHF8, DIMT1, POLQ, GCC1, PDCD1LG2, TRAK1, RAB11A, TGFBR1, MON1B, KDM2A, SYNE2, SEC31A, LRIF1, PRKAA1, CEP170, KDM3B, C18orf32, STAMBP, KDM5D, MBNL1, INTS2, DUSP18,
MRRF, CACNB4, MACROH2A1, CLN6, SACS, NPM1, HVCN1, SPPL3, RPP14, HIRA, SH3BP2, LRRC8B, RIMOC1, SYNE3, RPRD1A, TTC31, CSNK2A1, RPS14, FBXO5, KIAA1958, TNPO2, RBM26, MPZL1, ELF1, CREBZF,
CDKN1A, MAP7D1, LRRC57, MEPCE, PRKAR1A, ARL4C, BRI3, DNM2, CMAS, KIF5B, HIPK2, MIA3, EEF2, ANKRD33B, MCUR1, GALNT6, PUM2, CBLL1, IRF5, IPCEF1, PROSER1, CAMSAP2, PEG3, LUZP1, UGP2,
TMCC1, BTBD9, KDM5B, CCNA2, DLG1, WARS2, TMED10, TSPYL1, IL2RG, PIGV, S100A11, BICRAL, AGO2, POPDC3, ZNF236, BNIP2, EYA3, GATAD2B, TXN2, ZKSCAN5, CAMKK2, MDM2, RBL1, ATP1B1, APEX1,
LASP1, LRP11, PROSER3, ANKRD10, PPA2, DDX21, VPS37A, PPP3CB, PAFAH1B1, ZDHHC21, TOB1, DPP8, CTPS1, NEK7, RAB11FIP2, KPNA6, CBX1, CD226, ATP6V1A, TRIM32, LATS1, PSD4, NCOA1, RANGAP1, PLA2R1,
NHLRC2, TNRC6A, HNRNPH3, MSANTD4, KLHL9, SLC75A1, ITSN1, PNPLA6, RPL15, USP37, CCDC6, CUX1, MAST2, ISCU, ZNF681, AUTS2, SECISBP2L, H4C8, POLR1A, TRPM7, MSI2, MCU, JADE1, ADNP, HS2ST1,
DAZAP1, DTL, MAT2A, MMS22L, WIPI2, MIB1, NOTCH2, LRRK2, TPM4, RTN4, HP1BP3, BACH1, RAB12, ISOC1, ARPP19, SEMA4B, TXNRD1, MDGA2, MRTFB, RPS29, GLCCI1, FUBP3, ASH1L, VAMP2, NDUFA10,
FICD, BRD10, BLCAP, XPO1, NTRK2, TRIM28, TUBB, USP22, RNF111, TCF4, NOP10, MSN, LIMD1, POLR1F, FRS2, B4GALT5, FCHO2, RRM1, CCNE1, ARFIP1, SRPRA, PARP14, DMTF1, RABGAP1, METAP2,
PSMB2, LMAN2L, HSPH1, IFIH1, ZBED6, ARL5B, USP31, PAN2, PHF6, MBD2, CPEB4, TMEM184C, TCTN3, MRPL9, TSPAN14, TNPO1, NRBP1, DNTTIP1, YWHAG, SLC45A4, DNAJC24, TRIM22, ZBTB20, SLC11A2, RPP25L,
TRIM71, ASAP1, SH3PXD2A, PRRG4, TCERG1, RGS1, DMXL1, TDP1, FEM1B, ANKRD17, RBM28, BAIAP2L1, IKZF2, ELOVL1, MARCHF7, ASXL2, PIGM, MANEA, MRPL19, ROCK2, RORA, CDC25A, RSF1, FOXP1, PDZD2,
TAPBP, SET, SLC30A6, CD274, KCNC4, ZBTB43, PPHLN1, PTP4A2, ZNF621, CAMSAP1, UBL5, HSP90AA1, DUSP10, SLC12A6, FOXN2, COPA, ATL2, SENP2, IL6ST, ANP32E, VPS13C, RAD21, PGPEP1, ZNF208, PPT1,
TGOLN2, HSP90AB1, ATP11B, TIFA, STIM1, HNRNPR, STK4, BMI1, TNFSF14, YWHAZ, HK2, H1-3, TOMM70, NCDN, ZNF609, SECISBP2, USP6NL, B3GNT7, SEC24C, MATR3, RPAP3, POU2F1, CASC3, SERPINB8, MTPAP,
AKT3, CXXC4, CTBS, CNOT6L, ZNF410, DNAJC15, SIK2, NR1D2, NFIB, AARS1, SOX9, SEPTIN2, ARHGAP35, VIPAS39, UBE2D1, HAUS3, IPO11, IGF2BP3, KIAA1191, NFYA, TRIAP1, SLC49A4, DUSP2, ANXA7, ARC,
ZNF706, DDIT4, NFRKB, AP1S3, LARP4B, ZMYM2, GNB1, RTL8A, MPRIP, FNBP4, TMEM135, SPATS2L, SLC16A1, CDK14, ALDH9A1, SEC61A1, CTDSPL2, E2F3, PATZ1, S1PR2, RBM3, FAM120C, PSME3, KIF2A, SLC38A1,
THAP4, HIPK3, SMAD1, ADD3, TRIM44, PRDM15, PPIP5K2, MTMR1, SLC30A9, PTK2B, CD59, POGK, STAT3, PHLPP2, PARP6, DOCK8, ASZ1, RAB5B, GAA, KAT6A, SMIM15, NKX3-1, MAP3K5, MYO1D, ZMAT2,
FEM1C, MT-ND2, SCP2, ACTB, RPS2, KATNAL1, NFAT5, RBBP6, CFAP97, PIP4K2B, TIPARP, DVL2, VMP1, TMEM33, PPIG, ZNF462, TNFSF13B, REEP3, ZFHX3, SLU7, ABCG1, TAOK1, ATG3, INO80E

microRNA: hsa-miR-3928-3p
